GO term: phosphoenolpyruvate transmembrane import into Golgi lumen
Species: Candida parapsilosis CDC317
Database: Gene Ontology annotations
Description: The directed movement of phosphoenolpyruvate into the Golgi lumen across the Golgi membrane.
Identifier: GO:1990536
Parent terms: is a phosphoenolpyruvate transmembrane transport
Aspect: biological process
Evidence codes: IEA electronic annotation

Genes annotated directly (1):
- SLY41 (Sly41p): acts upstream of or within, IEA
